Gene list: regulation of astrocyte differentiation
Species: Homo sapiens
Database: Harmonizome dataset GO Biological Process Annotations 2015
Description: Any process that modulates the frequency, rate or extent of astrocyte differentiation. (Gene Ontology, GO_0048710)
Link: http://amigo.geneontology.org/amigo/term/GO:0048710
Set type: biological process

Genes (24):
ATF5, BIN1, BMP2, CLCF1, CNTN2, DAB1, EPHA4, F2, FGFR3, GPR37L1, HES1, HES5, ID2, ID4, IL6ST, LIF, MYCN, NF1, NOG, NOTCH1, NR2E1, NTRK3, PRPF19, SERPINE2
